# Vitamin C (ascorbate) metabolism

Organism: Homo sapiens
Source: Harmonizome dataset Reactome Pathways 2024
Set type: pathway
Association: protein-pathway associations from curated pathways
Measurement: association by literature curation

Genes (8):
SLC23A1, GSTO1, SLC2A3, SLC2A1, SLC23A2, CYB5A, CYB5R3, GSTO2

Link: https://reactome.org/PathwayBrowser/#/R-HSA-196836
